# IkappaB kinase complex

Organism: Homo sapiens
Source: Harmonizome dataset CM4AI U2OS Cell Map Protein Localization Assemblies
Set type: biological term
Association: protein-biological term associations from integrated AP-MS interactions and IF imaging
Measurement: association by data aggregation

A trimeric protein complex that phosphorylates inhibitory-kappaB (I-kappaB) proteins. The complex is composed of two kinase subunits (alpha and beta) and a regulatory gamma subunit (also called NEMO). In a resting state, NF-kappaB dimers are bound to inhibitory IKB proteins, sequestering NF-kappaB in the cytoplasm. Phosphorylation of I-kappaB targets I-kappaB for ubiquitination and proteasomal degradation, thus releasing the NF-kappaB dimers, which can translocate to the nucleus to bind DNA and regulate transcription. (Gene Ontology, GO_0008385)

Genes (4):
CHUK, IKBKB, IKBKG, TANK
